GO term: spermine biosynthetic process
Species: Candidozyma auris
Database: Gene Ontology annotations
Description: The chemical reactions and pathways resulting in the formation of spermine, a polybasic amine found in human sperm, in ribosomes and in some viruses and involved in nucleic acid packaging.
Identifier: GO:0006597
Synonyms: spermine anabolism; spermine biosynthesis; spermine formation; spermine synthesis
Parent terms: is a polyamine biosynthetic process; is a spermine metabolic process
Aspect: biological process
Evidence codes: IEA electronic annotation

Genes annotated directly (1):
- CJI97_000433: acts upstream of or within, IEA
